KBTBD13
Homo sapiens, Harmonizome dataset Pathway Commons Protein-Protein Interactions

kelch repeat and BTB (POZ) domain containing 13. The gene belongs to a family of genes encoding proteins containing a BTB domain and several kelch repeats. The BTB domain functions as a protein-protein interaction module, which includes an ability to self-associate or to interact with non-BTB domain-containing proteins. The kelch motif typically occurs in groups of five to seven repeats, and has been found in proteins with diverse functions. Known functions of these family members include transcription regulation, ion channel tetramerization and gating, protein ubiquitination or degradation, and cytoskeleton regulation. The exact function of this family member has yet to be determined. [provided by RefSeq, Jun 2010] (NCBI Entrez Gene Database, 390594)

Link: http://www.ncbi.nlm.nih.gov/gene/390594
Set type: interacting protein
Association: protein-protein associations from low-throughput or high-throughput protein-protein interaction data
Measurement: association by data aggregation

Genes (2):
CUL3 UBC
